# T58-Heart Female 2W

Organism: Rattus norvegicus
Source: Enrichr library MoTrPAC 2023
Set type: genes responding to endurance training in rat tissues
Resource: https://motrpac-data.org/

Up-regulated or higher (9):
- AC134224.3
- Adamtsl4 (ADAMTS-like 4)
- Art3 (ADP-ribosyltransferase 3)
- Dcp2 (decapping mRNA 2)
- Hs6st1 (heparan sulfate 6-O-sulfotransferase 1)
- mt-Nd4 (NADH dehydrogenase 4, mitochondrial)
- Myh9 (myosin, heavy chain 9)
- Ndrg2 (NDRG family member 2)
- Pigg (phosphatidylinositol glycan anchor biosynthesis, class G)

Down-regulated or lower (9):
Atp5mc3 Ccnj Cpne1 Dcun1d2 Fam131a Lbh LOC134481589 Notch3 Rpl31-ps12
